peptidoglycan binding
Sus scrofa, Gene Ontology annotations

Interacting selectively and non-covalently, in a non-covalent manner, with peptidoglycan, any of a class of glycoconjugates found in bacterial cell walls.

Identifier: GO:0042834
Parent terms: is a glycosaminoglycan binding
Aspect: molecular function
Evidence codes: IEA electronic annotation; ISS sequence or structural similarity

Genes annotated directly (3):
- JCHAIN (joining chain of multimeric IgA and IgM): contributes to, IEA
- IGHM: contributes to, IEA
- PGLYRP2 (peptidoglycan recognition protein 2): enables, IEA; ISS

Genes annotated directly: enables, IEA (4):
LYSMD3, TLR2, PGLYRP1, TREM2
